# MAPK15

Organism: Homo sapiens
Source: Harmonizome dataset Pathway Commons Protein-Protein Interactions
Set type: interacting protein
Association: protein-protein associations from low-throughput or high-throughput protein-protein interaction data
Measurement: association by data aggregation

mitogen-activated protein kinase 15.  (NCBI Entrez Gene Database, 225689)

Genes (165):
ABL1, ABL2, ATM, ATR, AURKA, AURKB, B2M, BLK, CACNA1H, CAMK2A, CAMK2B, CAMK2D, CAMKK2, CCNA2, CCNB1, CCNB2, CCND1, CCNE1, CCNE2, CCNJ, CDC20, CDK1, CDK12, CDK2, CDK3,
CDK5, CDK7, CDK9, CDKN1A, CDKN1B, CDKN1C, CDT1, CHRNA7, CKS1B, CKS2, CLIC3, CREBBP, CSK, CSNK1A1, CSNK1A1L, CSNK1D, CSNK1E, CSNK1G1, CSNK1G2, CSNK1G3, EHF, ELF1, ELF2, ELF3, ELF4,
ELF5, ELK1, ELK3, ELK4, EP300, EPHA2, EPHA5, EPHA7, EPHB1, EPHB2, EPHB3, EPHB4, ERF, ERG, ESYT2, ETS1, ETV3, FER, FES, FEV, FGR, FLI1, FYN, GABARAP, GABARAPL1,
GABPA, GMNN, GOLGA2, HCK, HSP90AA1, HSP90AB1, IFNG, IFNGR1, IFNGR2, IGF1R, INSR, JAK1, JAK2, JUN, LTF, LYN, MAP1LC3B, MAP2K1, MAP2K2, MAP3K11, MAP3K2, MAP4K2, MAPK1, MAPK12, MAPK14,
MAPK3, MAPKAPK2, MBP, MELK, MKNK1, MKNK2, MNAT1, MTOR, MYC, MYCBP, NEK9, NLK, NR3C1, PAK4, PCNA, PHKG2, PIGR, PIK3C2A, PLK1, PRKAA1, PRKCG, PRKDC, PTK2, PTK2B, RBL1,
RBL2, RBM14, ROCK2, RPS6KA1, RPS6KA2, RPS6KA3, RPS6KA4, RPS6KA5, RPS6KA6, RPS6KB1, RPS6KB2, RPS6KC1, SGK1, SKP2, SLK, SNCA, SPDEF, SPI1, SPIB, SPIC, SRC, STAT1, STAT2, STAT3, STAT4,
STAT5A, STAT5B, STAT6, STK16, TBK1, TCOF1, TEC, TGFB1I1, TNK1, TRIM28, TYK2, ULK3, WDR81, WEE1, YES1

Link: http://www.ncbi.nlm.nih.gov/gene/225689
